developmental and epileptic encephalopathy 49
Xenopus tropicalis, Alliance of Genome Resources disease annotations

A developmental and epileptic encephalopathy characterized by neonatal onset of seizures, global developmental delay with intellectual disability and lack of speech, hypotonia, spasticity, and coarse facial features that has material basis in homozygous or compound heterozygous mutation in the DENND5A gene on chromosome 11p15.

Identifier: DOID:0080441
Synonyms: DEE49; DENND5A-RELATED CONDITION; early infantile epileptic encephalopathy 49; EIEE49
Parent terms: is a early infantile epileptic encephalopathy; is a autosomal recessive disease; is a developmental and epileptic encephalopathy
Evidence codes: IEA electronic annotation

Associated genes (1):
- dennd5a (DENN/MADD domain containing 5A): implicated via orthology, IEA based on DENND5A (Hsa)
